Transcription factor: E4F1 (E4F transcription factor 1)
Species: Homo sapiens
Database: ChEA3 tissue library, lung
Content: genes co-expressed with the factor in samples of this tissue

Co-expressed genes (300):
HGS, RHOT2, NDOR1, FBXL6, TOP3B, BRAT1, HSF1, RNF126, TELO2, FAAP100, DUS1L, CHTF18, GPS1, TMEM259, FASTK, ADCK5, PNKP, EDC4, CLASRP, RNF31, TBL3, FZR1, DCAF15, ARFGAP1, POLD1,
TAF6L, INTS11, ATG4B, NOC2L, ZBTB17, KIF22, ZNF282, LRCH4, OGFR, NOC4L, SIRT7, FANCA, ZC3H3, FBF1, IGHMBP2, RNF123, TRMT61A, MUS81, TEDC1, UCKL1, DUS3L, AJM1, RP11-22B23.1, TRMT2A, PANK4,
PPAN, SMG5, RPS6KB2, GLI4, CEP85, ZGPAT, CSNK1G2, PTGES2, ARMC5, CCDC137, NOP2, SAFB, CTU2, SART1, VARS1, ZNF653, RAVER1, TARBP2, REEP4, KLHL17, PKMYT1, RTEL1, STK11IP, CACTIN, AC093838.4,
TEDC2, ZNF142, WDR4, DVL2, FPGS, REXO4, CEP131, SMPD4, TRMU, PLEKHN1, SNAPC4, KCTD13, RAD54L, SKIC2, SRRT, HNRNPAB, POLG, KLHDC4, ZNF205, CAPN15, RRP9, FANCG, SRSF9, PTBP1, DOHH,
TP53I13, ALYREF, AARS2, TRPC4AP, POLRMT, ZFYVE27, MAD1L1, LRSAM1, CCDC61, MYBBP1A, PPP1R16A, DHX34, DDX11, GPATCH3, ANAPC2, PHRF1, MAN1B1, DDX54, SF3A2, ATP13A1, TROAP, CROCCP2, ABCB8, WDR24, PAXX,
THOP1, DPH7, TRAPPC14, H1-10, AURKB, FASTKD4, ATXN7L2, XAB2, DGAT1, NPLOC4, ZNF775, USP36, EZH2, KIFC1, USP21, RPTOR, TRAP1, HROB, KCTD5, CPSF4, CIAO1, DNAJC11, CPSF1, RECQL4, ZNF668,
RHBDD3, NSUN2, SACK1D, DHX37, MMP17, RANGAP1, PCNX3, MIIP, TRABD, HDAC10, KRI1, ZFP41, ANTKMT, WRAP53, SSBP4, ZMYND19, ACAD9, SELENOO, CTPS1, DDX27, ENDOG, PXN, WDR46, USP5, DDX31,
SRSF2, TRIM11, CLUH, SIRT6, ELAC2, DDN, YJU2B, BRME1, POLR2A, DHX30, ECI1, CPTP, RRP1, ISYNA1, MEN1, CAPN10, ZFTRAF1, DHX16, SNRPA, TONSL, CDCA3, SLC5A6, TRAIP, PWP2, PPP5C,
PYCR3, GAPDH, SHPK, KREMEN2, ZNF786, AUP1, INCENP, GMEB2, RBM14, TAFAZZIN, UBE2S, ZNF598, CHERP, SART3, ZBTB48, CXXC1, QSOX2, RP11-262H14.5, MAP3K14, PRKRIP1, FADD, CDK11B, RCC1, RNF40, PRPF6,
STUB1, PUS1, TOE1, TRAF2, SNRNP200, NCDN, NCAPH, ZNF335, LIG1, C1orf122, PPP1R35, CDC45, NUP88, CTB-60B18.22, RBM19, RPS2, DRG2, TUT1, ATAD3A, VAC14, BCL2L12, ATG16L1, TEPSIN, TK1, DAP3,
AC141586.5, DDX12P, KIFC2, PPP1CA, DYNC2I2, PRPF40B, IQGAP3, H2AX, BORCS8-MEF2B, LRRC45, TEX22, CRTC2, CBX8, PROB1, YDJC, TRMT1, DDX49, STK25, GBX2, MRM1, NAGS, TMCO6, OGFOD2, SPATA2L, MYO19,
FLAD1, SLC25A22, TMUB1, RRM2, UHRF1, CDK11A, SLC25A10, PPAN-P2RY11, MBLAC1, SGTA, TCOF1, KDM4B, GCN1, DGKQ, MTX1, LLNLR-304A6.2, PICK1, AP5Z1, CCAR2, PTCD3, APEH, WDR70, MRPL38, METTL17, MRGBP
